Elsahy-Waters syndrome
Homo sapiens, GenCC gene-disease validity submissions

Identifier: MONDO:0008885

Genes (1):
- CDH11 (cadherin 11): moderate (autosomal recessive, Ambry Genetics); definitive (autosomal recessive, ClinGen) PMID:11450702 PMID:27311482; strong (autosomal recessive, Labcorp Genetics (formerly Invitae)) PMID:27431290 PMID:28988429; supportive (autosomal recessive, Orphanet) PMID:28988429 PMID:29271567; 1 more
